Organism: Homo sapiens
Source: ChEA3 tissue library, adipose
Content: genes co-expressed with the factor in samples of this tissue

Co-expressed genes (300):
CDKN2D, PMS2P4, SPATA22, ZNF473, MIOS, TMT1B, RHOQP2, RP11-349N19.2, RPL5P22, ADGRG5, RPL37AP1, ADIPOR1P2, HNRNPA3P3, AC104389.2, RP11-162A23.5, MTCO1P53, KLF1, RBMS2P1, ACP4, RP11-1074O12.1, AC104389.1, CTD-3148I10.9, TAF1A, TIGD6, RP1-179P9.3,
VPS26BP1, SYN1, RP11-545A16.3, LIPT1, CTD-2647E9.1, GYPB, GYPE, RP11-114M5.1, PUS7, AC006486.9, DCK, CCDC83, MRM2, FKBP3, OLA1P2, XKR5, S1PR4, BORCS8-MEF2B, FEZF2, HBG1, SP140L, ZNF696, ZSCAN12, CTD-2349B8.1, HBD,
PTPRCAP, H2BC7, ALKBH4, CLYBL, HMGN2P46, RP11-104C4.6, FAAP24, RPIA, MVB12B, ZNF212, RNLS, SNX29P2, NPHP1, PVRIG, GTF2H1, TYW2, GLB1L, RANGRF, NDUFAF6, CCDC28B, PLGRKT, MRPL22, PAQR4, ZXDA, RNASEH2A,
YDJC, H2BC15, ARVCF, CPAP, LCN15, ZNF726, HCCS, ANKRD54, RGS10, PTGER2, DEDD2, EXOSC8, MSH5, RAB5A, AMACR, TOP6BL, RP11-192H23.4, PDCL, RPL30P14, ADAMTSL5, PHOSPHO1, AC093838.4, DNAJA4, MLLT3, TATDN1,
TXNRD3, RNF20, TRIM58, MKRN1, ZNF169, MED11, GMPR, TREM1, SPRY3, AREG, AAGAB, AKR1A1, HDHD2, SIRT3, PNO1, WDR62, RCOR1, RP11-677N16.1, RP11-382A20.3, KIAA1143, TXNL4A, TFIP11, LINS1, GPAA1P2, NAF1,
CCDC28A, DPH5, NEDD1, ST3GAL3, ARHGEF39, CWC22, LEO1, DRAXIN, ZNF777, AC240274.1, BCL7B, RP11-1070B7.3, PHLDB3, CMAS, DNAAF1, DOK1, PLAGL2, POLE3, TRNAU1AP, RRP7A, NPIPA8, TMEM237, NARS1, KIAA1549, TZMP1,
PRELID3B, SETD6, TAFAZZIN, BLZF1, PGM2L1, SLC36A4, LGI2, SUPT4H1, SHARPIN, UXS1, TMEM220, LYRM2, DYNC2LI1, H2AX, AAR2, PLRG1, RHOXF2B, DIPK1B, ATP4A, DDX50, PSENEN, DHX58, POLR2K, FAM117A, NOG,
DCUN1D1, TSPOAP1, USP28, CNPY3, PRPSAP1, RP5-862P8.2, UBE2V2, ZC2HC1C, FAM221A, TTR, EEF2KMT, POC1B-GALNT4, NBPF15, TEKT4P2, CHAF1A, TMEM106C, CSTF2T, H4C5, TMEM165, PSMD10, KCND2, ATCAY, TAF15, SEC11A, BTRC,
SERPINB6, NUP85, PSME3IP1, NBPF26, TSLIG3B, MRPS33, UBA5, C15orf61, STXBP3, PWP1, S100A13, AARSD1, LSM7, GRAMD4P3, PLA2G4E, IRAK4, C9orf78, POLR3GL, NT5C3A, ELP4, RPS6KC1, TMEM87A, LRP8, DNASE1L1, TSG101,
UFC1, NANOG, SIRAL1, GRAP2, SAT2, IKZF4, LIMD2, RFWD3, HLA-DMB, ATP1B3, TFCP2, RHD, JMJD6, WDR73, H2BC18, DCUN1D5, SLMAP, FBXO30, MRTO4, TMED2, PITHD1, PYROXD1, DNAJC17, SLF2, VAV1,
HNRNPH2, PPHLN1, DCAF12, CDR2, SNCA, MSRB1, SLC35B1, APBB1, AXIN2, MLH1, MSRB2, HSD3BP5, ARFIP2, GMIP, RP11-568K15.1, TRIM27, SUZ12, RTEL1, TXNL1, RASSF1, WDR70, A1BG, NUBPL, ARPC5, RPS27A,
COMMD6, H3C10, ANAPC7, BMAL1, GBP3, HEPN1, RAB35, ZNF767P, WDR37, CARF, SQOR, RETREG3, ADCK2, GFER, MED28, ABAT, EIF4E2, RNF4, WDR13, SELENOF, AGPAT4, RPL36A, JAZF1, UTP11, MTMR6

Transcription factor: ZNF830 (zinc finger protein 830)
